Organism: Mus musculus
Source: Gene Ontology annotations
Aspect: molecular function
Evidence codes: IEA electronic annotation; ISO sequence orthology; ISS sequence or structural similarity

Genes annotated directly (1):
- Dhx9: enables, IEA; ISS; ISO

GO term: 3'-5' DNA/RNA helicase activity
Unwinding of a DNA/RNA duplex in the 3' to 5' direction, driven by ATP hydrolysis.
Identifier: GO:0033679
Synonyms: 3' to 5' DNA/RNA helicase activity; ATP-dependent 3' to 5' DNA/RNA helicase activity; ATP-dependent 3'-5' DNA/RNA helicase activity
Parent terms: is a DNA/RNA helicase activity
